Organism: Homo sapiens
Source: KEA3, mentha library
Content: binding partners from mentha

Interacting proteins (6):
- BRCA1 (BRCA1 DNA repair associated)
- DDIT4L (DNA damage inducible transcript 4 like)
- HSD17B7 (hydroxysteroid 17-beta dehydrogenase 7)
- PAK1 (p21 (RAC1) activated kinase 1)
- PKM (pyruvate kinase M1/2)
- PRKAA1 (protein kinase AMP-activated catalytic subunit alpha 1)

Kinase: BRSK1 (BR serine/threonine kinase 1)
